# TG(18:1(11Z)/20:4(5Z,8Z,11Z,14Z)/22:5(7Z,10Z,13Z,16Z,19Z))

Organism: Homo sapiens
Source: Harmonizome dataset HMDB Metabolites of Enzymes
Set type: metabolite
Association: protein-metabolite associations by manual literature curation
Measurement: association by literature curation

Genes (34):
APOA1, APOA4, APOA5, APOB, APOC3, APOE, CD36, CEL, CES1, CETP, CPT1A, CPT1B, CPT2, DGAT1, DGAT2, LIPA, LIPC, LIPE, LIPF, LIPG, LPL, MGLL, MOGAT1, MOGAT2, MOGAT3,
MTTP, P4HB, PLB1, PNLIP, PNLIPRP1, PNLIPRP2, PNPLA3, PNPLA4, SLC27A1

Link: http://www.hmdb.ca/metabolites/HMDB49489
